Organism: Mus musculus
Source: Alliance of Genome Resources disease annotations
Evidence codes: IEA electronic annotation

Associated genes (4):
- Apoc2 (apolipoprotein C2): marker via orthology, IEA based on APOC2 (Hsa)
- Apob (apolipoprotein B): implicated via orthology, IEA based on APOB (Hsa) | marker via orthology, IEA based on APOB (Hsa)
- Apoc2l (apolipoprotein C2 like): marker via orthology, IEA based on APOC2 (Hsa)
- Pcsk9 (proprotein convertase subtilisin/kexin type 9): implicated via orthology, IEA based on PCSK9 (Hsa)

Further genes annotated to more specific terms (5):
Angptl3 Mttp Pitpna Sar1a Sar1b

Disease: hypobetalipoproteinemia
A hypolipoproteinemia characterized by permanently low levels of apolipoprotein B and LDL cholesterol resulting from an impaired ability to absorb and transport fats.
Identifier: DOID:1390
Synonyms: familial hypobetalipoproteinemia; FHBL; hypo beta lipoproteinemia; hypo beta lipoproteinemias; hypobetalipoproteinemias
Parent terms: is a hypolipoproteinemia
Child terms with annotated genes: chylomicron retention disease (3); familial hypobetalipoproteinemia 2 (2); familial hypobetalipoproteinemia 1 (1); abetalipoproteinemia (1)
